KIF24
Homo sapiens, miEAA, NPInter mature

microRNAs (4):
hsa-miR-1229-3p, hsa-miR-125b-5p, hsa-miR-376a-3p, hsa-miR-376b-3p
